Organism: Canis lupus familiaris
Source: Gene Ontology annotations
Aspect: biological process
Further genes annotated only to more specific terms: 1115
Evidence codes: IEA electronic annotation

Genes annotated directly (1):
- IL1B (interleukin 1 beta): involved in, IEA

GO term: positive regulation of RNA biosynthetic process
Any process that activates or increases the frequency, rate or extent of RNA biosynthetic process.
Identifier: GO:1902680
Synonyms: positive regulation of RNA anabolism; positive regulation of RNA biosynthesis; positive regulation of RNA formation; positive regulation of RNA synthesis; up regulation of RNA anabolism; up regulation of RNA biosynthesis
Parent terms: is a positive regulation of macromolecule biosynthetic process; is a positive regulation of RNA metabolic process; is a regulation of RNA biosynthetic process
Regulates: positively regulates RNA biosynthetic process
Child terms with annotated genes: positive regulation of single stranded viral RNA replication via double stranded DNA intermediate (1); positive regulation of DNA-templated transcription (1115)
